Gene set: Adenylate Cyclase Toxin
Species: Homo sapiens
Database: Harmonizome dataset CTD Gene-Chemical Interactions
Link: http://ctdbase.org/detail.go?type=chem&acc=D037361
Set type: chemical
Association: gene-chemical associations by manual literature curation
Measurement: association by literature curation

Genes (8):
IL10, IL5, CD86, IL6, TNF, IL12B, IL12A, CD80
